microRNA set: RNA polymerase III complex
Species: Homo sapiens
Database: miEAA, miRPathDB GO Cellular component mature

microRNAs (2):
- hsa-miR-5189-3p
- hsa-miR-4308
